Organism: Xenopus laevis
Source: Alliance of Genome Resources disease annotations
Evidence codes: IEA electronic annotation

Associated genes (2):
- pitpnm3.L (PITPNM family member 3 L homeolog): implicated via orthology, IEA based on PITPNM3 (Hsa)
- pitpnm3.S (PITPNM family member 3 S homeolog): implicated via orthology, IEA based on PITPNM3 (Hsa)

Disease: cone-rod dystrophy 5
A cone-rod dystrophy that has material basis in mutation in the PITPNM3 gene in chromosome region 17p13.2-p13.1.
Identifier: DOID:0111010
Synonyms: CORD5; PITPNM3-related condition
Parent terms: is a cone-rod dystrophy
